Organism: Homo sapiens
Source: Enrichr library Jensen COMPARTMENTS
Set type: proteins located in a subcellular compartment
Resource: http://compartments.jensenlab.org/

Genes (11):
EHF, TFF2, TFF1, SYVN1, CCK, EGF, CARTPT, MUC2, ERLEC1, TFF3, CNR1

Gene list: Luminal surveillance complex
